Organism: Homo sapiens
Source: Gene Ontology annotations
Aspect: biological process
Further genes annotated only to more specific terms: 1656
Evidence codes: IEA electronic annotation

Genes annotated directly: involved in, IEA (4):
CKAP5, PLEC, UVRAG, VAMP8

GO term: protein-containing complex organization
Any process in which macromolecules aggregate, disaggregate, or are modified, resulting in the formation, disassembly, or alteration of a protein complex.
Identifier: GO:0043933
Synonyms: protein complex subunit organisation; protein complex subunit organization
Parent terms: is a cellular component organization
Child terms with annotated genes: protein-DNA-RNA complex organization (1); nuclear pore organization (15); protein-containing complex disassembly (141); protein-containing complex remodeling (35); intermediate filament polymerization or depolymerization (2); protein-containing complex assembly (1509); protein-DNA complex organization (191); protein-lipid complex organization (50); protein-RNA complex organization (293)
